Gene list: amyloid-beta metabolic process (GO:0050435)
Species: Danio rerio
Database: FishEnrichr library GO Biological Process GeneRIF Predicted zscore
Set type: genes predicted for the term from their co-expression with genes already linked to it

Genes (70):
adgrg1 apln atp6v0ca bmp16 bmp2b ccdc136b ccr7 cdx1a cdx4 chd5 cisha clstn1 cntn1b cplx2a crhb crispld2 cry4 cxcl18b def6a dpy30 eif1axb epha4a ext2 flna foxc1b
furina gata2a gja1b gja4 hdac3 her1 her7 hsf4 hspb1 il7r klf4 mitfa mlc1 msgn1 msna mtbl ndrg4 otx2a pmela pth2 rab11a rab5aa rest ripply1 rpl22
s100b sfrp5 slc17a7a slc1a2b slc24a5 slc35c1 slc4a4a smad3b snap25a spry4 swap70b th2 tmsb4x tnfsf13b tp63 traf6 tspan36 wt1a zap70 zbtb4
